# Elevated expression in monocytes (cell type) (part 2 of 2)

Organism: Homo sapiens
Source: Human Protein Atlas

Genes, continued:
- KCNG2: (cell type enhanced, 57.6 nCPM)
- KCTD12: (cell type enhanced, 392.7 nCPM)
- KCTD20: (cell type enhanced, 255.6 nCPM)
- KDM6B (lysine demethylase 6B): (cell type enhanced, 350.3 nCPM)
- KLHL6 (kelch like family member 6): (cell type enhanced, 92.9 nCPM)
- KMO: (cell type enhanced, 288.9 nCPM)
- KYNU: (cell type enhanced, 1977.3 nCPM)
- LACTB: (cell type enhanced, 152.8 nCPM)
- LAPTM5: (cell type enhanced, 1235.7 nCPM)
- LAT2: (cell type enhanced, 124.5 nCPM)
- LCP1: (cell type enhanced, 1174.8 nCPM)
- LFNG (LFNG O-fucosylpeptide 3-beta-N-acetylglucosaminyltransferase): (cell type enhanced, 79.2 nCPM)
- LGALS1: (cell type enhanced, 1613.0 nCPM)
- LGALS9: (cell type enhanced, 157.7 nCPM)
- LILRA1: (cell type enhanced, 10.7 nCPM)
- LILRA2: (cell type enhanced, 16.9 nCPM)
- LILRA5: (group enriched, 11.9 nCPM)
- LILRA6: (cell type enhanced, 3.2 nCPM)
- LILRB1 (leukocyte immunoglobulin like receptor B1): (group enriched, 22.1 nCPM)
- LILRB2: (cell type enhanced, 37.8 nCPM)
- LILRB3: (group enriched, 21.0 nCPM)
- LIMD2: (cell type enhanced, 4.3 nCPM)
- LIMS1: (cell type enhanced, 1251.1 nCPM)
- LIPN (lipase family member N): (group enriched, 79.7 nCPM)
- LONRF3: (cell type enhanced, 159.7 nCPM)
- LPCAT1: (cell type enhanced, 37.5 nCPM)
- LPXN: (cell type enhanced, 366.5 nCPM)
- LRP1: (cell type enhanced, 220.6 nCPM)
- LRRC25 (leucine rich repeat containing 25): (cell type enhanced, 105.6 nCPM)
- LSP1: (cell type enhanced, 30.7 nCPM)
- LST1: (cell type enhanced, 476.4 nCPM)
- LTA4H: (cell type enhanced, 284.7 nCPM)
- LY86: (cell type enhanced, 145.9 nCPM)
- LYZ: (cell type enhanced, 6373.8 nCPM)
- MAFB (MAF bZIP transcription factor B): (cell type enhanced, 651.7 nCPM)
- MALT1 (MALT1 paracaspase): (cell type enhanced, 322.9 nCPM)
- MAMLD1: (cell type enhanced, 116.8 nCPM)
- MAN2B1: (cell type enhanced, 47.1 nCPM)
- MANBA: (cell type enhanced, 536.5 nCPM)
- MAP2K1: (cell type enhanced, 1194.8 nCPM)
- MAP3K8: (cell type enhanced, 842.3 nCPM)
- MAP4K4: (cell type enhanced, 820.0 nCPM)
- MCL1: (cell type enhanced, 1779.3 nCPM)
- MCTP1: (cell type enhanced, 1181.2 nCPM)
- MCUB: (cell type enhanced, 155.2 nCPM)
- MERTK: (cell type enhanced, 167.3 nCPM)
- METRNL (meteorin like, glial cell differentiation regulator): (cell type enhanced, 15.9 nCPM)
- MFNG: (cell type enhanced, 34.6 nCPM)
- MFSD1: (cell type enhanced, 273.6 nCPM)
- MGAT1: (cell type enhanced, 534.4 nCPM)
- MICB: (cell type enhanced, 1.2 nCPM)
- MILR1: (cell type enhanced, 34.1 nCPM)
- MLKL: (cell type enhanced, 69.4 nCPM)
- MMP19: (cell type enhanced, 271.9 nCPM)
- MNDA: (cell type enhanced, 851.3 nCPM)
- MOB3A: (cell type enhanced, 212.3 nCPM)
- MPEG1 (macrophage expressed 1): (cell type enhanced, 371.2 nCPM)
- MRC1 (mannose receptor C-type 1): (cell type enhanced, 334.8 nCPM)
- MS4A4A: (cell type enhanced, 160.0 nCPM)
- MS4A4E: (group enriched, 99.1 nCPM)
- MS4A6A: (cell type enhanced, 665.6 nCPM)
- MSN: (cell type enhanced, 512.9 nCPM)
- MSR1: (cell type enhanced, 291.8 nCPM)
- MTSS1: (cell type enhanced, 687.7 nCPM)
- MYD88: (cell type enhanced, 111.1 nCPM)
- MYO1F: (cell type enhanced, 480.7 nCPM)
- MYO1G: (cell type enhanced, 154.3 nCPM)
- MYO9B: (cell type enhanced, 883.5 nCPM)
- NAAA: (cell type enhanced, 157.1 nCPM)
- NAGA: (cell type enhanced, 60.1 nCPM)
- NCKAP1L: (cell type enhanced, 227.4 nCPM)
- NCR3LG1 (natural killer cell cytotoxicity receptor 3 ligand 1): (cell type enhanced, 41.3 nCPM)
- NETO2 (neuropilin and tolloid like 2): (cell type enhanced, 87.5 nCPM)
- NFIL3: (cell type enhanced, 320.4 nCPM)
- NFKB1: (cell type enhanced, 2370.6 nCPM)
- NFKB2: (cell type enhanced, 80.6 nCPM)
- NFKBIA: (cell type enhanced, 2713.6 nCPM)
- NFKBID (NFKB inhibitor delta): (cell type enhanced, 191.8 nCPM)
- NFKBIE: (cell type enhanced, 48.8 nCPM)
- NHLH1: (cell type enhanced, 2.2 nCPM)
- NINJ1 (ninjurin 1): (cell type enhanced, 279.3 nCPM)
- NLRP1: (cell type enhanced, 143.6 nCPM)
- NLRP3 (NLR family pyrin domain containing 3): (cell type enhanced, 259.6 nCPM)
- NOCT: (cell type enhanced, 266.4 nCPM)
- NOD2: (cell type enhanced, 61.3 nCPM)
- NOTCH2: (cell type enhanced, 320.6 nCPM)
- NPL: (cell type enhanced, 213.9 nCPM)
- NR4A2: (cell type enhanced, 675.4 nCPM)
- NR4A3: (cell type enhanced, 566.6 nCPM)
- NTSR1: (cell type enhanced, 15.2 nCPM)
- OAS2: (cell type enhanced, 22.6 nCPM)
- OASL: (cell type enhanced, 34.8 nCPM)
- OLR1: (group enriched, 615.5 nCPM)
- OR2B11: (group enriched, 3.1 nCPM)
- OSCAR: (cell type enhanced, 11.6 nCPM)
- OXSR1: (cell type enhanced, 613.4 nCPM)
- P2RX1: (cell type enhanced, 75.8 nCPM)
- P2RX4: (cell type enhanced, 148.7 nCPM)
- P2RX7: (cell type enhanced, 81.3 nCPM)
- P2RY13: (cell type enhanced, 54.9 nCPM)
- P2RY8: (cell type enhanced, 138.3 nCPM)
- PAG1: (cell type enhanced, 466.6 nCPM)
- PAPSS2 (3'-phosphoadenosine 5'-phosphosulfate synthase 2): (cell type enhanced, 493.4 nCPM)
- PARVG (parvin gamma): (cell type enhanced, 139.2 nCPM)
- PDE1B: (cell type enhanced, 18.4 nCPM)
- PDE4A: (cell type enhanced, 205.8 nCPM)
- PDE4B: (cell type enhanced, 1059.4 nCPM)
- PECAM1: (cell type enhanced, 283.8 nCPM)
- PELI1: (cell type enhanced, 870.9 nCPM)
- PHF19: (cell type enhanced, 60.5 nCPM)
- PID1: (cell type enhanced, 570.8 nCPM)
- PIK3AP1: (cell type enhanced, 481.9 nCPM)
- PIK3CG: (cell type enhanced, 64.6 nCPM)
- PIK3R5 (phosphoinositide-3-kinase regulatory subunit 5): (cell type enhanced, 812.2 nCPM)
- PIK3R6: (cell type enhanced, 22.3 nCPM)
- PLAUR: (cell type enhanced, 2786.3 nCPM)
- PLBD1: (cell type enhanced, 301.2 nCPM)
- PLCB2 (phospholipase C beta 2): (cell type enhanced, 60.9 nCPM)
- PLCXD1: (cell type enhanced, 59.4 nCPM)
- PLEKHG2: (cell type enhanced, 106.4 nCPM)
- PLIN2: (cell type enhanced, 900.9 nCPM)
- PLSCR1: (cell type enhanced, 403.3 nCPM)
- PLXDC2: (cell type enhanced, 1654.0 nCPM)
- PLXND1: (cell type enhanced, 64.7 nCPM)
- PNPLA8: (cell type enhanced, 515.5 nCPM)
- PNRC1 (proline rich nuclear receptor coactivator 1): (cell type enhanced, 1176.7 nCPM)
- POLR1F: (cell type enhanced, 156.8 nCPM)
- POU2F2: (cell type enhanced, 259.0 nCPM)
- PPARD: (cell type enhanced, 246.0 nCPM)
- PPIF: (cell type enhanced, 307.8 nCPM)
- PPM1F: (cell type enhanced, 81.0 nCPM)
- PPM1M: (cell type enhanced, 29.5 nCPM)
- PPP1R15B: (cell type enhanced, 255.9 nCPM)
- PPP1R9B: (cell type enhanced, 47.5 nCPM)
- PPT1: (cell type enhanced, 206.4 nCPM)
- PRAM1: (cell type enhanced, 139.8 nCPM)
- PRKAG2: (cell type enhanced, 516.5 nCPM)
- PRKCB: (cell type enhanced, 812.4 nCPM)
- PRMT9: (cell type enhanced, 203.9 nCPM)
- PSAP: (cell type enhanced, 1854.0 nCPM)
- PSEN1: (cell type enhanced, 479.8 nCPM)
- PSMB10: (cell type enhanced, 4.4 nCPM)
- PSTPIP1 (proline-serine-threonine phosphatase interacting protein 1): (cell type enhanced, 77.1 nCPM)
- PSTPIP2: (cell type enhanced, 236.6 nCPM)
- PTAFR: (cell type enhanced, 144.8 nCPM)
- PTGER2 (prostaglandin E receptor 2): (cell type enhanced, 98.4 nCPM)
- PTGER4: (cell type enhanced, 79.7 nCPM)
- PTGS2 (prostaglandin-endoperoxide synthase 2): (cell type enhanced, 659.0 nCPM)
- PTK2B: (cell type enhanced, 590.0 nCPM)
- PTPN1: (cell type enhanced, 473.1 nCPM)
- PTPN6 (protein tyrosine phosphatase non-receptor type 6): (cell type enhanced, 172.8 nCPM)
- PTPRE: (cell type enhanced, 700.0 nCPM)
- PTX3: (cell type enhanced, 134.3 nCPM)
- PYCARD: (cell type enhanced, 363.4 nCPM)
- RAB20: (cell type enhanced, 331.3 nCPM)
- RAB31: (cell type enhanced, 1014.6 nCPM)
- RAB39A (RAB39A, member RAS oncogene family): (cell type enhanced, 26.8 nCPM)
- RAB8B: (cell type enhanced, 381.0 nCPM)
- RAC2: (cell type enhanced, 170.9 nCPM)
- RAPGEF1: (cell type enhanced, 663.0 nCPM)
- RARA: (cell type enhanced, 112.6 nCPM)
- RASSF2: (cell type enhanced, 230.2 nCPM)
- RASSF3 (Ras association domain family member 3): (cell type enhanced, 462.7 nCPM)
- RASSF5: (cell type enhanced, 143.1 nCPM)
- RBKS: (cell type enhanced, 227.4 nCPM)
- RBM47: (cell type enhanced, 1608.9 nCPM)
- RCSD1: (cell type enhanced, 186.2 nCPM)
- REL: (cell type enhanced, 783.3 nCPM)
- RELT: (cell type enhanced, 86.2 nCPM)
- RGS19: (cell type enhanced, 110.1 nCPM)
- RGS2: (cell type enhanced, 695.9 nCPM)
- RHBDF2 (rhomboid 5 homolog 2): (cell type enhanced, 132.7 nCPM)
- RHOG: (cell type enhanced, 263.4 nCPM)
- RIN3: (cell type enhanced, 537.5 nCPM)
- RIPK2: (cell type enhanced, 382.3 nCPM)
- RNASE2: (group enriched, 268.2 nCPM)
- RNASE6: (cell type enhanced, 241.3 nCPM)
- RNF144B: (cell type enhanced, 1203.4 nCPM)
- RNF166: (cell type enhanced, 67.9 nCPM)
- RNF228 (ring finger protein 228): (cell type enhanced, 2.2 nCPM)
- RP2: (cell type enhanced, 175.1 nCPM)
- RRP12 (ribosomal RNA processing 12 homolog): (cell type enhanced, 176.4 nCPM)
- RUFY4 (RUN and FYVE domain containing 4): (cell type enhanced, 6.3 nCPM)
- RUNX3: (cell type enhanced, 77.0 nCPM)
- RXRA: (cell type enhanced, 150.3 nCPM)
- S100A12: (cell type enhanced, 884.8 nCPM)
- S100A4: (cell type enhanced, 3838.6 nCPM)
- S100Z: (cell type enhanced, 81.6 nCPM)
- S1PR4: (cell type enhanced, 34.7 nCPM)
- SAMHD1: (cell type enhanced, 470.0 nCPM)
- SAP30: (cell type enhanced, 174.3 nCPM)
- SASH3: (cell type enhanced, 66.2 nCPM)
- SAT1: (cell type enhanced, 4543.8 nCPM)
- SCIMP: (cell type enhanced, 90.0 nCPM)
- SDCBP: (cell type enhanced, 926.0 nCPM)
- SECTM1: (cell type enhanced, 80.6 nCPM)
- SELPLG: (cell type enhanced, 83.1 nCPM)
- SEMA6B: (cell type enhanced, 174.6 nCPM)
- SERPINB2: (cell type enhanced, 219.3 nCPM)
- SERPINB8: (cell type enhanced, 85.1 nCPM)
- SERPINB9: (cell type enhanced, 690.8 nCPM)
- SESTD1: (cell type enhanced, 581.9 nCPM)
- SGTB: (cell type enhanced, 55.9 nCPM)
- SH2B3: (cell type enhanced, 274.7 nCPM)
- SH2D3C: (cell type enhanced, 59.5 nCPM)
- SH3BGRL3: (cell type enhanced, 2333.5 nCPM)
- SH3BP2: (cell type enhanced, 133.2 nCPM)
- SH3BP5: (cell type enhanced, 351.7 nCPM)
- SH3TC1: (cell type enhanced, 95.2 nCPM)
- SIGLEC10: (cell type enhanced, 76.1 nCPM)
- SIGLEC12: (cell type enhanced, 9.3 nCPM)
- SIGLEC14: (cell type enhanced, 1.8 nCPM)
- SIGLEC16 (sialic acid binding Ig like lectin 16 (gene/pseudogene)): (cell type enhanced, 10.5 nCPM)
- SIGLEC7: (cell type enhanced, 30.2 nCPM)
- SIGLEC9: (cell type enhanced, 92.6 nCPM)
- SIPA1L1: (cell type enhanced, 2647.2 nCPM)
- SIRPA: (cell type enhanced, 215.2 nCPM)
- SIRPB1: (cell type enhanced, 2.3 nCPM)
- SIRPB2: (cell type enhanced, 95.0 nCPM)
- SLAMF1: (cell type enhanced, 43.1 nCPM)
- SLAMF7: (cell type enhanced, 30.5 nCPM)
- SLAMF8: (cell type enhanced, 13.2 nCPM)
- SLC11A1: (group enriched, 688.8 nCPM)
- SLC15A3: (cell type enhanced, 125.4 nCPM)
- SLC16A10: (cell type enhanced, 548.4 nCPM)
- SLC16A6: (cell type enhanced, 275.5 nCPM)
- SLC22A13: (cell type enhanced, 4.6 nCPM)
- SLC25A19: (cell type enhanced, 48.9 nCPM)
- SLC2A3: (cell type enhanced, 1083.6 nCPM)
- SLC2A6: (cell type enhanced, 5.7 nCPM)
- SLC31A2: (cell type enhanced, 101.9 nCPM)
- SLC37A2: (cell type enhanced, 44.4 nCPM)
- SLC39A8: (cell type enhanced, 365.1 nCPM)
- SLC43A3: (cell type enhanced, 5.8 nCPM)
- SLC46A2: (cell type enhanced, 13.9 nCPM)
- SLC49A4: (cell type enhanced, 255.1 nCPM)
- SLC7A5 (solute carrier family 7 member 5): (cell type enhanced, 174.9 nCPM)
- SLC7A7: (cell type enhanced, 198.5 nCPM)
- SLC8B1: (cell type enhanced, 109.9 nCPM)
- SLFN11: (cell type enhanced, 101.9 nCPM)
- SNAI1: (cell type enhanced, 30.9 nCPM)
- SNX10: (cell type enhanced, 253.0 nCPM)
- SNX18: (cell type enhanced, 95.1 nCPM)
- SNX20: (cell type enhanced, 32.1 nCPM)
- SOAT1: (cell type enhanced, 223.9 nCPM)
- SOCS3: (cell type enhanced, 413.1 nCPM)
- SOD2: (cell type enhanced, 4200.9 nCPM)
- SPI1: (cell type enhanced, 448.8 nCPM)
- SRGN: (cell type enhanced, 5940.6 nCPM)
- ST20-MTHFS: (cell type enhanced, 3.2 nCPM)
- ST8SIA4: (cell type enhanced, 262.8 nCPM)
- STAB1: (cell type enhanced, 173.1 nCPM)
- STARD4: (cell type enhanced, 65.4 nCPM)
- STARD8: (cell type enhanced, 29.5 nCPM)
- STAT4: (cell type enhanced, 333.8 nCPM)
- STAT5A (signal transducer and activator of transcription 5A): (cell type enhanced, 80.1 nCPM)
- STK10: (cell type enhanced, 649.2 nCPM)
- STK17B: (cell type enhanced, 783.8 nCPM)
- STX11: (cell type enhanced, 490.1 nCPM)
- STXBP2: (cell type enhanced, 273.8 nCPM)
- SULF2: (cell type enhanced, 255.2 nCPM)
- SYK: (cell type enhanced, 415.3 nCPM)
- TAMALIN: (cell type enhanced, 121.5 nCPM)
- TAOK3: (cell type enhanced, 1082.2 nCPM)
- TASL: (cell type enhanced, 48.2 nCPM)
- TBC1D2: (cell type enhanced, 136.1 nCPM)
- TBXAS1 (thromboxane A synthase 1): (cell type enhanced, 892.9 nCPM)
- TCHH: (cell type enhanced, 23.2 nCPM)
- TCIRG1: (cell type enhanced, 135.2 nCPM)
- TET2: (cell type enhanced, 956.9 nCPM)
- TFEC: (cell type enhanced, 176.8 nCPM)
- TFRC: (cell type enhanced, 409.6 nCPM)
- TG: (cell type enhanced, 53.7 nCPM)
- TGFBI: (cell type enhanced, 239.1 nCPM)
- THAP2: (cell type enhanced, 108.0 nCPM)
- THBD: (cell type enhanced, 278.0 nCPM)
- THBS1: (cell type enhanced, 2455.1 nCPM)
- THEMIS2: (cell type enhanced, 193.7 nCPM)
- TIMP1: (cell type enhanced, 1947.4 nCPM)
- TLR1: (cell type enhanced, 64.2 nCPM)
- TLR4: (cell type enhanced, 1.3 nCPM)
- TLR7: (cell type enhanced, 16.1 nCPM)
- TMEM106A: (cell type enhanced, 51.8 nCPM)
- TMEM121B: (cell type enhanced, 3.8 nCPM)
- TMEM150B: (cell type enhanced, 16.5 nCPM)
- TMEM170B: (cell type enhanced, 173.4 nCPM)
- TMEM71 (transmembrane protein 71): (cell type enhanced, 124.5 nCPM)
- TNFAIP2: (cell type enhanced, 297.7 nCPM)
- TNFAIP3 (TNF alpha induced protein 3): (cell type enhanced, 1643.0 nCPM)
- TNFAIP6: (cell type enhanced, 382.1 nCPM)
- TNFAIP8 (TNF alpha induced protein 8): (cell type enhanced, 665.4 nCPM)
- TNFRSF1B: (cell type enhanced, 897.7 nCPM)
- TNFRSF8: (cell type enhanced, 16.8 nCPM)
- TNFSF13: (cell type enhanced, 3.5 nCPM)
- TNFSF13B: (cell type enhanced, 257.5 nCPM)
- TNFSF14: (cell type enhanced, 29.8 nCPM)
- TNFSF8: (cell type enhanced, 64.7 nCPM)
- TNIP3: (cell type enhanced, 199.8 nCPM)
- TOM1: (cell type enhanced, 302.0 nCPM)
- TOMM40L: (cell type enhanced, 17.3 nCPM)
- TOR4A: (cell type enhanced, 25.5 nCPM)
- TRAF1: (cell type enhanced, 238.6 nCPM)
- TRAF3IP3: (cell type enhanced, 80.8 nCPM)
- TRIM25: (cell type enhanced, 135.4 nCPM)
- TRPV2: (cell type enhanced, 27.4 nCPM)
- TTYH2: (cell type enhanced, 44.5 nCPM)
- TTYH3: (cell type enhanced, 109.5 nCPM)
- TUT7: (cell type enhanced, 433.2 nCPM)
- TYMP: (cell type enhanced, 586.6 nCPM)
- TYROBP: (cell type enhanced, 2170.7 nCPM)
- UBASH3B: (cell type enhanced, 245.2 nCPM)
- UBE2D1: (cell type enhanced, 275.1 nCPM)
- UCP2: (cell type enhanced, 192.5 nCPM)
- USP36: (cell type enhanced, 319.9 nCPM)
- UTF1: (cell type enhanced, 4.7 nCPM)
- VAV1: (cell type enhanced, 178.1 nCPM)
- VCAN: (cell type enhanced, 3415.3 nCPM)
- VENTX: (group enriched, 14.7 nCPM)
- VIM (vimentin): (cell type enhanced, 3632.4 nCPM)
- VSIG4: (cell type enhanced, 314.5 nCPM)
- VSIR: (cell type enhanced, 386.8 nCPM)
- VSTM1: (cell type enhanced, 6.9 nCPM)
- WARS1: (cell type enhanced, 301.0 nCPM)
- WAS: (cell type enhanced, 172.3 nCPM)
- WIPF1: (cell type enhanced, 357.4 nCPM)
- WTAP: (cell type enhanced, 815.0 nCPM)
- YTHDF3: (cell type enhanced, 332.3 nCPM)
- ZC3H12D: (cell type enhanced, 11.1 nCPM)
- ZDHHC20: (cell type enhanced, 564.1 nCPM)
- ZEB2: (cell type enhanced, 3291.2 nCPM)
- ZNF267: (cell type enhanced, 280.1 nCPM)
- ZNF331: (cell type enhanced, 1175.1 nCPM)
- ZNF385A: (cell type enhanced, 92.7 nCPM)
- ZNF467: (cell type enhanced, 46.8 nCPM)
- ZNF697: (cell type enhanced, 42.2 nCPM)
- ZNF710: (cell type enhanced, 190.6 nCPM)
